Hereditary angioedema type 1
Homo sapiens, Orphanet rare diseases and associated genes

A form of hereditary angioedema characterized by acute edema in subcutaneous tissues, viscera and/or the upper airway.

Identifier: ORPHA:100050
Parent terms: is a Hereditary angioedema with C1Inh deficiency

Associated genes (1):
- SERPING1 (serpin family G member 1): disease-causing germline mutation(s), PMID:24456027
